Gene set: NME2
Organism: Homo sapiens
Source: Harmonizome dataset MSigDB Cancer Gene Co-expression Modules
Set type: co-expressed gene
Association: gene-gene associations by co-expression of genes across collections of microarray samples
Measurement: gene expression by microarray or RNA-seq
NME/NM23 nucleoside diphosphate kinase 2. Nucleoside diphosphate kinase (NDK) exists as a hexamer composed of 'A' (encoded by NME1) and 'B' (encoded by this gene) isoforms. Multiple alternatively spliced transcript variants have been found for this gene. Read-through transcription from the neighboring upstream gene (NME1) generates naturally-occurring transcripts (NME1-NME2) that encode a fusion protein comprised of sequence sharing identity with each individual gene product. [provided by RefSeq, Nov 2010] (NCBI Entrez Gene Database, 4831)
Link: http://www.broadinstitute.org/gsea/msigdb/cards/MORF_NME2

Genes (154):
HINT1, RPL7, EIF4G2, COPS6, HDGF, RPS8, PSMC1, TBCB, MIF, DRG1, PUF60, UBB, ACTB, BANF1, SRP14, PGK1, RACK1, POLR2H, ALDOA, TMEM147, COX7A2, MYL12B, EEF1D, PTPA, COX8A,
RPS4X, HSP90AB1, COX6B1, RPS7, RPS14, HNRNPC, NDUFA2, RPS11, UBE2I, SNRPE, EIF4A1, SPAG7, COX7A2L, RALY, GNAS, OTUB1, RPL15, SLC25A6, ATP5MJ, NDUFA1, UBC, UBA1, RPL31, NACA, RAN,
RPL8, UQCRB, RPL24, RPS15A, RPL27, PCBP2, RPL17, COX6A1, SUMO2, RPLP0, RPS20, HMGN2, MRPL23, COX4I1, RPL12, HSPD1, RPS10, SUMO3, HSP90AA1, ATP6V1F, ARF5, PSMD8, YWHAZ, COX7C, RPL36A,
RPL27A, SSR2, LYPLA2, NME2, RPL38, RPS16, RPL19, RPS24, CANX, PFN1, RPL35, RPS25, PPIA, MYL6, AP2M1, PSMB1, RPS9, URM1, RPS27, RPL9, SAP18, RPS27A, RPS6, RPS3A, CYC1,
RPL11, EEF1G, RPS3, OAZ1, EEF1A2, CFL1, RPL30, ATP5MF, RPL23A, NPM1, FAU, CLIC1, RPL18, SNRPB, PABPC1, RPL6, ACTG1, CALM2, RPL21, ELOB, RPS29, RPL18A, RPL34, ENO1, RPL32,
DNPEP, LDHA, PDAP1, RPL36AL, STOML2, RPS13, JTB, NME1, COX5B, CCT7, ATP5F1C, RPS19, GANAB, RPL13A, PSMB4, BBLN, RPL13, SSNA1, RPS5, EEF2, NEDD8, RPS12, HUWE1, TUBA1B, BTF3,
RPS23, XBP1, RPLP2, CALR
